# BPC1 binding targets (part 3 of 3)

Organism: Arabidopsis thaliana
Source: Plant Cistrome DAP-seq (O'Malley et al. 2016)
Assay: DAP-seq on PCR-amplified, unmethylated leaf genomic DNA
Peaks: 16217
Target rule: peak summit from 1,000 bp upstream to 200 bp downstream of the gene start

Genes with a peak near their start, continued:
AT5G55620, AT5G55650, AT5G55830, AT5G55840, AT5G55860, AT5G55950, AT5G56040, AT5G56075, AT5G56120, AT5G56160, AT5G56220, AT5G56240, AT5G56350, AT5G56380, AT5G56420, AT5G56452, AT5G56460, AT5G56530, AT5G56590, AT5G56690, AT5G56710, AT5G56730, AT5G56840, AT5G56880, AT5G56890,
AT5G56960, AT5G57070, AT5G57130, AT5G57270, AT5G57300, AT5G57340, AT5G57370, AT5G57391, AT5G57400, AT5G57410, AT5G57480, AT5G57580, AT5G57700, AT5G57720, AT5G57785, AT5G57820, AT5G57910, AT5G57960, AT5G57970, AT5G58000, AT5G58030, AT5G58110, AT5G58300, AT5G58330, AT5G58340,
AT5G58375, AT5G58480, AT5G58490, AT5G58495, AT5G58530, AT5G58610, AT5G58784, AT5G58980, AT5G59020, AT5G59050, AT5G59060, AT5G59070, AT5G59140, AT5G59190, AT5G59260, AT5G59270, AT5G59350, AT5G59450, AT5G59460, AT5G59470, AT5G59500, AT5G59790, AT5G59945, AT5G60060, AT5G60080,
AT5G60090, AT5G60142, AT5G60160, AT5G60170, AT5G60570, AT5G60580, AT5G60630, AT5G60670, AT5G60710, AT5G60750, AT5G60800, AT5G60930, AT5G60940, AT5G60980, AT5G61090, AT5G61100, AT5G61120, AT5G61140, AT5G61190, AT5G61200, AT5G61220, AT5G61260, AT5G61540, AT5G61550, AT5G61560,
AT5G61820, AT5G61830, AT5G61835, AT5G61880, AT5G62130, AT5G62150, AT5G62210, AT5G62240, AT5G62300, AT5G62350, AT5G62550, AT5G62620, AT5G62710, AT5G62860, AT5G62900, AT5G63080, AT5G63230, AT5G63270, AT5G63290, AT5G63300, AT5G63380, AT5G63390, AT5G63410, AT5G63460, AT5G63500,
AT5G63700, AT5G63940, AT5G63952, AT5G63960, AT5G64395, AT5G64400, AT5G64540, AT5G64541, AT5G64670, AT5G64680, AT5G64690, AT5G64790, AT5G64820, AT5G64830, AT5G65040, AT5G65170, AT5G65445, AT5G65490, AT5G65495, AT5G65530, AT5G65580, AT5G65590, AT5G65609, AT5G65610, AT5G65615,
AT5G65660, AT5G65840, AT5G65850, AT5G65900, AT5G65910, AT5G65925, AT5G65960, AT5G66010, AT5G66050, AT5G66052, AT5G66053, AT5G66060, AT5G66070, AT5G66080, AT5G66090, AT5G66120, AT5G66150, AT5G66180, AT5G66260, AT5G66270, AT5G66330, AT5G66390, AT5G66440, AT5G66520, AT5G66550,
AT5G66560, AT5G66580, AT5G66675, AT5G66770, AT5G66800, AT5G66830, AT5G66930, AT5G66940, AT5G67010, AT5G67020, AT5G67040, AT5G67090, AT5G67265, AT5G67340, AT5G67385, AT5G67410, AT5G67411, AT5G67430, AT5G67540, AT7SL-1, ATAB2, ATAF1, ATATH8, ATAUX2-11, ATB BETA,
ATB' ALPHA, ATB' BETA, ATB' DELTA, ATBCAT-5, ATBRXL2, AtCDC48B, ATCES1, ATCHR12, ATCHX13, ATCHX5, ATCRT1, ATCSLA09, ATCSLC08, ATDAD1, ATE2F2, ATG18B, ATG18G, ATG2, ATG6, ATG8D, ATG8H, ATGRIP, ATGSTF13, ATHB-15, ATHB13,
ATHM2, ATIM, AtIPCS3, ATK3, ATK4, ATL3, ATL43, ATL5, ATL8, ATLP-1, ATMAK3, ATMAP65-6, ATMDAR2, ATML1, ATMND1, ATMPK8, ATMRK1, AtMYB103, ATMYC1, ATN, ATNTH1, ATNTT2, ATO, ATOEP16-2, ATP3,
ATPC1, ATPUP13, ATPXG2, ATR1, ATR2, ATRAD17, ATRBP45C, ATRX, ATRZ-1A, ATS, ATS1, ATS3, ATSIK, ATSLY1, AtSPO22, ATSPS4F, ATSTE14B, ATSUV3, ATU2AF35A, ATU2AF65A, ATUBC2-1, AtVEX1, ATVPS33, ATX1, ATXR2,
ATXR6, ATYKT62, AUG6, AUL1, AUR2, AUX1, AVA-P1, AVP1, AXL, AXS1, B160, BAC2, BAG2, BAG3, BAG6, BAG7, BAK1, BAM1, BARD1, BARS1, BAS1, BAT1, BB, BBD1, BBM,
BBX21, BBX29, BBX30, BBX31, BBX32, BBX8, BCAT-1, BCAT4, BCCP2, BCP1, BDG1, BEE2, BEH2, BEH3, BEH4, BEL1, BEN1, BET10, BET9, BETA-OHASE 1, BETA-TIP, BETA-VPE, BG1, BGAL3, BGAL4,
BGAL9, BGLU11, BGLU14, BGLU15, BGLU18, BGLU36, BGLU40, BGLU41, BGLU42, BGLU5, BGLU6, BG_PPAP, bHLH104, bHLH115, bHLH121, BI1, BIK1, BIN2, BIO2, BIP2, BKI1, BLH1, BLH2, BLH3, BLH4,
BLH6, BLH8, BME3, BNQ2, BNS, BON3, BOP1, BOP2, BPA1, BPC1, BPC2, BPC3, BPC4, BPC6, BPC7, BPM1, BR6OX1, BR6OX2, BRC1, BRCA2B, BRG1, BRI1, BRL1, BRL2, BRM,
BRX, BRX-LIKE3, BRXL1, BS1, BSK1, BSK3, BSK5, BSL2, BSL3, BST1, BT1, BTF3, BUD2, BUG22, bZIP23, BZIP24, BZIP25, BZIP27, bZIP3, BZIP34, bZIP48, bZIP5, bZIP52, bZIP6, BZIP61,
bZIP70, BZO1, BZR1, c-NAD-MDH2, c-NAD-MDH3, C/VIF2, CA1, CAC1, CAC2, CAD5, CAD9, CALS1, CALS5, CAM8, CAMBP25, Cand1, Cand2, Cand3, CASP4, CAT5, CAX6, CB5LP, CBF1, CBF4, CBL,
CBL1, CBL6, CBL9, CBP60G, CBSX5, CCA1, CCL, CCoAOMT1, CCP1, CCR1, CCR2, CCT1, CDC2, CDC20.2, CDC20.3, CDC20.4, CDC20.5, cdc2cAt, CDC45, CDC48, CDC48B, CDC5, CDC6, CDF1, CDF2,
CDI, CDKB1;1, CDKB2;1, CDKB2;2, CDKC2, CDKE;1, CDL1, CDPK19, CDPK6, CDPK9, CDS4, CDT1A, CEL2, CEL3, CEN2, CER3, CESA1, CESA4, CESA5, CESA6, CESA9, CGA1, CGR3, CH1, CHAL,
CHB3, CHIL, CHIP, CHL, CHLM, CHR18, CHR24, chr31, CHR34, CHR4, CHR40, CHX14, CHX17, CHX18, CHX2, CHX23, CHX26, CHX27, CIA2, CIB1, CID11, CID13, CID5, CID6, CID7,
CIL, CIP7, CIPK12, CIPK19, CIPK8, CK1, CKA3, CKB2, CKB4, ckl12, CKL13, ckl8, CKS1, CKX2, CKX6, CLASP, CLE10, CLE13, CLE16, CLE17, CLE2, CLE21, CLE25, CLE26, CLE27,
CLE41, CLE42, CLE44, CLE6, CLE9, CLH1, CLL1, CLO4, CLPC1, CLPP4, CLPR4, CLPS5, CLT1, CLUB, CLV2, CLV3, CM1, CML11, CMPG2, CNBT1, CNGC1, CNGC10, CNGC14, CNGC15, CNGC17,
CNGC19, CNGC6, CNGC9, CNX1, CNX2, COBL1, COBL11, COBL2, COBL6, COL3, COL4, COL5, COL9, COP9, COQ3, COR27, COR413IM1, CORI3, COV1, CPA, CPC, CPD, CPFTSY, cpHsc70-1, CPK13,
CPK16, CPK24, CPK32, CPK5, CPK7, CPL3, CPL5, CPN20, CPN60A, Cpn60beta2, CPSF100, CPSF73-II, CPT, cPT5, cPT6, CPUORF7, CR4, CRB, CRC, CRCK3, CRF1, CRF10, CRF12, CRF2, CRF3,
CRF4, CRF5, CRF6, CRK, CRK1, CRK18, CRK19, CRK2, CRK25, CRK4, CRK7, CRN, CRR41, CRSH, CRY1, CSI1, CSLA02, CSLA07, CSLA10, CSLA11, CSLC04, CSLC12, CSLC5, CSLE1, CT-BMY,
CTF7, CTR1, CUC3, CUL4, CUTA, CVL1, CVP2, CW7, CXE16, CXE20, CXIP2, CXIP4, CXXS1, CYC3B, CYCA1;1, CYCA1;2, CYCA3;1, CYCA3;2, CYCB1;1, CYCB1;5, CYCB2;1, CYCB2;2, CYCB2;3, CYCB2;4, CYCD1;1,
CYCD2;1, CYCD3;1, CYCD3;3, CYCD4;2, CYCD5;1, CYCD6;1, CYCJ18, CYCP4;1, CYCT1;4, CYP38, CYP59, CYP702A6, CYP705A1, CYP705A21, CYP705A24, CYP705A3, CYP705A30, CYP705A4, CYP705A6, CYP707A1, CYP707A3, CYP709B3, CYP710A1, CYP710A2, CYP711A1,
CYP71A13, CYP71A14, CYP71A16, CYP71A21, CYP71A22, CYP71B11, CYP71B22, CYP71B28, CYP71B29, CYP724A1, CYP72A11, CYP72A13, CYP72A15, CYP72C1, CYP735A2, CYP76C1, CYP76C4, CYP78A5, CYP78A9, CYP79F2, CYP81D1, CYP81D11, CYP81D4, CYP81D8, CYP86A2,
CYP86A8, CYP86C3, CYP87A2, CYP88A3, CYP91A2, CYP94C1, CYP96A14P, CYP98A3, CYSB, CZF1, D27, D2HGDH, D6PK, D6PKL1, D6PKL2, DAD1, DAF1, DAG1, DAG2, DAN1, DAR2, DAR3, DAR6, DAW1, DAYSLEEPER,
DCL1, DCP2, DCP5, DCP5-L, DDB1A, DDL, DEAR2, DEG13, DEG16, DEG2, DEG6, DEK1, DEL2, DELTA-TIP, DES-1-LIKE, DET1, DET3, DFB, DFL2, DFR, DGD1, DGK2, DGK4, DGL, DGL1,
DGS1, DHAR1, DHAR2, DHDPS2, DHS1, DI19, DIC2, DIN10, DIN2, DiT1, DiT2.2, DJ1A, DJ1B, DJ1D, DL1B, DMC1, DME, DML2, DMS11, DMS3, DND1, dNK, DOF1, DOF2, DOF2.4,
DOF4.7, DOF6, DOGT1, DOT2, DOT5, DPA4, DPD1, DRB2, DRB3, DRD1, DREB1A, DRG1, DRH1, DRIP2, DRM1, DRM2, DRP4A, DRT100, DTA4, DTX35, DUF6, DUR, DWF1, DWF4, DXR,
DYT1, DYW1, E1 ALPHA, E12A11, E13L3, E2F1, E2F3, EB1B, EB1C, EBF1, EBS, EBS5, EC1.1, EC1.3, ECA2, ECA4, ECS1, ECT2, ECT3, ECT6, ECT7, ECT9, EDA25, EDA34, EDA5,
EDA7, EDD1, EDL3, EDM2, EEL, EFE, EGL3, EGY1, EHD2, EICBP.B, EID1, EIF2 BETA, EIF2 GAMMA, EIF3B-2, EIF3C, EIF3G1, EIF3K, EIF4A-2, EIF4A-III, EIF4A1, EIF4E, eIF4E3, EIF4G, eIF6B, eIFiso4G1,
EIL1, EIL2, EIN2, ELF4-L3, ELF4-L4, ELF6, ELF9, ELM1, ELO1, EMB1025, EMB1144, EMB1241, EMB1270, emb1273, EMB1303, emb1417, EMB1444, emb1473, emb1644, EMB1691, emb1692, EMB175, EMB1793, EMB1923, EMB1968,
emb2076, EMB2247, EMB2271, EMB2421, emb2444, EMB2453, emb2458, EMB25, EMB2656, EMB269, emb2726, EMB2729, emb2746, EMB2756, EMB2769, EMB2786, EMB2788, EMB2794, EMB2795, EMB2820, EMB3003, EMB3006, EMB3011, EMB3012, EMB3108,
EMB3113, EMB3114, EMB3119, EMB3126, EMB3135, EMB3141, EMB3143, EMB93, EMF1, EMF2, EML2, EMS1, ENGase85A, ENGase85B, ENO1, ENOC, ENODL1, ENODL17, ENP, EOL1, EOL2, EPF1, EPR1, ER, ERA1,
ERD2, ERD3, ERD4, ERD6, ERF1-2, ERF12, ERF13, ERF3, ERF4, ERF8, ERF9, ERL1, ERL2, ERMO2, ERS2, ESC, ESE3, ESP, ESP1, ETFALPHA, ETT, EXGT-A3, EXL5, EXL7, EXLA1,
EXO, EXO70G1, EXO70G2, EXO84B, EXP3, EXPA1, EXPA10, EXPA11, EXPA15, EXPA4, EXPA6, EYE, F3H, F8H, FAB1, FAB1A, FAB1C, FAD2, FAD3, FAD5, FAD7, FAF2, FAF3, FAF4, FAH2,
FAP2, FASS, FBA2, FBA5, FBA7, FBH4, FBP7, FBR12, FBS2, FBS4, FC1, FC2, FD, FD3, FdC1, FDM2, FEI1, FEI2, FER, FER2, FER3, FHIT, FHY1, FHY3, FIB2,
FIE, FIM1, FIM5, FIP1[V], FIP2, FKBP53, FKD1, FLA10, FLA11, FLA16, FLA2, FLA20, FLA21, FLA8, FLD, FLK, FLP, FLS1, FLU, FMO1, FNR2, FOA1, FQR1, FRA1, FRA3,
FRB1, FRD3, FRL1, FRO2, FRO3, FRO6, FRS11, FRS12, FRS4, FRS6, FRS7, FRS9, FTIP1, FTSH11, ftsh4, ftsh7, FU, FUC1, FUG1, FUS3, FUS5, FUT2, FVE, FYPP1, FZL,
FZR3, G3Pp2, G3Pp4, G6PD2, G6PD3, G6PD4, G6PD6, GA1, GA2, GA2OX4, GAD, GAE3, GAE5, GALS2, GAMMA CA1, GAMMA CAL1, GAMMA CAL2, GAMMA-TIP, GAPA-2, GAPC1, GASA6, GAT1_2.1, GATA1, GATA10, GATA11,
GATA12, GATA13, GATA15, GATA17, GATA19, GATA2, GATA26, GATA27, GATA3, GATA4, GATA5, GATA9, GATB, GATL2, GATL3, GATL6, GATL7, GAUT12, GAUT2, GAUT4, GAUT7, GBF2, GBF3, GBF4, GBF6,
GCH, GCN2, GDCH, GDI1, GDPD2, GDPD4, GDU4, GDU7, GER1, GF14 PHI, GG1, GGH1, GGH3, GH3.1, GH3.17, GH9B13, GH9B8, GH9C1, GH9C2, GH9C3, GI, GID1B, GIF2, GIL1, GIP1,
GIS, GL2, GLB3, GLC, GLCAK, GlcNAc1pUT1, GlcNAc1pUT2, GLDP1, GLN1.3, GLP5, GLR2.7, GLR3.4, GLR5, GLT1, GLTP1, GLTP2, GLU1, GLX2-4, GLX2-5, GLY1, GLY2, GMD1, GME, GMI1, GNC,
GOA, GONST2, GP ALPHA 1, GPAT1, GPAT4, GPAT6, GPAT8, GPCR, GPDHp, GPK1, GPP1, GPRI1, GPX4, GPX5, GPX8, GR-RBP3, GR-RBP6, GRF1, GRF11, GRF12, GRF13, GRF2, GRF3, GRF4, GRF5,
GRF6, GRF7, GRF8, GRF9, GRH1, GRL, GRP17, GRP18, GRP2B, GRP4, GRP5, GrxC5, GRXS13, GSH2, GSK1, GSL03, GSL12, GSO1, GSO2, GSR2, GSTF10, GSTF14, GSTL2, GSTT3, GSTU14,
GSTU15, GSTU18, GSTU22, GSTU4, GT13, GT18, GTE2, GTE4, GTE8, GTF2H2, GTL1, GUN1, GUN4, GUN5, GXM2, GYRA, GYRB2, HA1, HA2, HA5, HA8, HA9, HAB1, HAB2, HAC5,
HAI1, HAL3A, HAM1, HAM2, Haspin, HAT1, HAT14, HAT2, HAT22, HAT3, HAT3.1, HB-1, HB-12, HB-2, HB-3, HB-7, HB-8, HB16, HB2, HB20, HB21, HB22, HB24, HB25, HB28,
HB30, HB31, HB40, HB5, HB53, HB6, HBI1, HCA2, HCAR, HCF107, HCF136, HCF152, HCF208, HCF244, HD1, HD2B, HDA15, HDA6, HDA9, HDG1, HDG11, HDG12, HDG2, HDG7, HDR,
HEB2, HEC3, HEMC, HEME2, HEMG2, HEN1, HEN2, HEN4, HERK2, HEXO2, HGO, HHP1, HINT3, HIP1, HIPL2, HIPP21, HIPP27, HIT3, HK1, HK3, HK5, HKL1, HKT1, HL, HLL,
HLS1, HMA2, HMA3, HMG, HMG1, HMGB2, HMGB3, HMGB5, HMGB6, HMT2, HOG1, HON4, HON5, HOT5, HP6, HPR3, HPY2, HR1, HRB1, Hrd1A, HRS1, HSF A4A, HSF1, HSF3, HSFA1D,
HSFA1E, HSFA2, HSFA3, HSFA6B, HSFB4, HSI2, HSK, HSL1, HSP17.4, HSP21, HSP60, HSP70T-2, HSP93-III, HST, HTA10, HTA9, HTH, HTR12, HUA2, HUB1, HVA22C, HVA22E, HWI1, HWS, HXK3,
HY2, HYL1, IAA1, IAA10, IAA12, IAA13, IAA14, IAA16, IAA18, IAA2, IAA20, IAA28, IAA30, IAA31, IAA32, IAA33, IAA34, IAA7, IAA8, IAA9, IAMT1, IBH1, ICE1, ICK1, ICK6,
ICR1, ICU2, IDD11, IDD12, IDD14, IDD16, IDD2, IDD4, IDD5, IDD7, IDH-III, IDH-V, IDH-VI, IDH1, IDL2, IDL3, IDN2, IGMT4, IGMT5, ILL6, ILP1, ILR1, IMK2, IMPA-4, INP1,
INVH, iPGAM2, IPK1, IPMI2, IPP1, IPT2, IPT9, IQD1, IQD10, IQD12, IQD13, IQD14, iqd17, IQD18, iqd21, IQD22, IQD26, IQD29, IQD3, IQD31, IQD5, IQD6, IRE, IRX12, IRX15,
IRX3, IRX6, ISI1, ITN1, ITPK4, IYO, J3, JAC1, JAG, JAL22, JAL23, JAL33, JAL34, JAR1, JASON, JAZ10, JAZ12, JAZ7, JAZ8, JMT, JOSL, KAB1, KAK, KAN, KAN2,
KAN3, KAPP, KAT2, KAT3, KCO6, KCR1, KCR2, KCS1, KCS12, KCS15, KCS16, KCS17, KCS20, KCS3, KCS5, KDR, KEA1, KEA2, KEA4, KEA5, KEA6, KELP, KEU, Kin3, KINESIN-12B,
KINESIN-13A, KLCR1, KLCR3, KNAT1, KNAT2, KNAT6, KNAT7, KNATM, KNU, KRP2, KRP6, KT1, KUF1, KUP10, KUP11, KUP3, KUP5, KUP9, La2, LAC11, LAC13, LACS1, LACS4, LAP2, LARP1b,
LARP1c, LATE, LAX1, LAX2, LBD16, LBD18, LBD19, LBD22, LBD23, LBD25, LBD29, LBD37, LBD38, LBD39, LBD41, LBD42, LBD5, LBD8, LCB1, LCBK1, LCL1, LCR, LCR17, LCR27, LCR68,
LCR73, LCV3, LD, LDL3, LEA, LEA3, LEC2, LECRKA4.2, LECRKA4.3, LEJ1, LEP, LFY, LGT9, LHCA4, LHCB4.3, LHCB6, LHT1, LIG6, LIL3:1, LIL3:2, LINC1, LINC2, LINC4, LIP1, LLG1,
LLG3, LOG2, LOG3, LOG6, LOG7, LOS4, LOV1, LOX5, LOX6, LPA19, LPA3, LPAT4, LPD1, LPP2, LpxA, LpxB, LpxD1, LRE, LRR XI-23, LRS1, LRX1, LSD1, LSF2, LSH1, LSH10,
LSH2, LSH5, LSH6, LSH9, LSM1A, LSM6A, LSU3, LTA2, LTP3, LUG, LUH, LUL2, LUL4, LUP2, LWD2, LYC, LYM1, LYM3, M10, MAA3, MAB1, MAC3B, MAC5B, MAG1, MAKR1,
MAKR3, MAKR4, MAKR5, MAM1, MAML-4, maMYB, MAP3KA, MAP65-2, MAP65-4, MAP65-5, MAP65-7, MAP65-8, MAP65-9, MAP70-1, MAP70-2, MAP70-4, MAP70-5, MAPKKK15, MAPKKK7, MAPR3, MAPR4, MAT3, MAX2, MBD5, MBD9,
MBF1C, MC1, MCM10, MCM3, MCM4, MCM5, MCT1, MDAR6, MEB1, MED19A, MED6, MEE15, MEE26, MEE40, MEE44, MEE47, MEE49, MEE5, MEE50, MEE53, MEE55, MEE60, MEE62, MEKK1, MENG,
MES11, MES13, MES15, MES8, MET1, MGD2, MGH3, MGP1, MGP2, MHK, MIPS3, MIR156a, MIR156b, MIR156c, MIR156d, MIR156e, MIR156f, MIR156h, MIR157c, MIR157d, MIR158a, MIR158b, MIR159a, MIR160a, MIR161,
MIR162a, MIR163, MIR164a, MIR164b, MIR165a, MIR165b, MIR166a, MIR166b, MIR166d, MIR166e, MIR166f, MIR167a, MIR167b, MIR167c, MIR168a, MIR168b, MIR169b, MIR169i, MIR169m, MIR170, MIR171a, MIR172a, MIR172d, MIR173, MIR319a,
MIR319b, MIR393a, MIR394a, MIR394b, MIR396a, MIR396b, MIR398c, MIR399f, MIR400, MIR408, MIR413, MIR416, MIR472, MIR778, MIR824, MIR837, MIR838, MIR843, MIR861, MIR869, MK, MKK6, MKK7, MKK8, MKK9,
MKP1, ML1, ML2, ML4, ML5, MLH1, MLO14, MLO2, MLO4, MLO8, mMDH1, MMP, MMZ1, MMZ2, MNP, MNS1, MOB1-like, MOD1, MOL1, MOR1, MOS2, MP, MPC, MPK1, MPK20,
MPK5, MPK7, MRE11, MRH1, MRH2, MRLK, MS1, MS2, MS3, mSFC1, MSH1, MSH3, MSH4, MSH6, MSH7, MSI2, MSI3, MSL10, MSR2, MSRB2, MSRB6, MSRB7, MSS1, MSS3, MST1,
MT1A, MT1C, MTACP-1, mtACP2, MTK, mtLPD2, MTM1, MTM2, MTO2, MTR4, MUB1, MUB2, MUB5, MUM4, MUR4, MURE, MUTE, MYA1, MYB0, MYB1, MYB105, MYB110, MYB111, MYB116, MYB12,
MYB120, MYB15, MYB16, MYB17, MYB19, MYB20, MYB21, MYB23, MYB24, MYB26, MYB3, MYB32, MYB33, MYB34, MYB3R-3, MYB4, MYB46, MYB47, MYB48, MYB49, MYB5, MYB50, MYB52, MYB53, MYB55,
MYB56, MYB58, MYB59, MYB60, MYB61, MYB62, MYB63, MYB65, MYB66, MYB67, MYB68, MYB69, MYB7, MYB74, MYB83, MYB88, MYB93, MYB94, MYB96, MYB97, MYBC1, MYC2, MYC3, MYC4, NAC005,
NAC007, NAC017, NAC020, NAC023, NAC027, NAC028, NAC041, NAC044, NAC058, NAC067, NAC073, NAC075, NAC076, NAC080, NAC083, NAC084, NAC085, NAC086, NAC101, NAC103, NAC2, NAC6, NACA3, NADK1, NADP-ME4,
NAK, NAKR2, NAP1;1, NARA5, NAT12, NCED2, NCED3, NCED5, NCS1, NDB3, NdhL, NDL1, NDL2, NDL3, NDR1, NDT1, NEET, NEK1, NEK3, NET1A, NET1B, NET1C, NET1D, NET2D, NET3B,
NET4B, NF-YA10, NF-YA2, NF-YA5, NF-YA6, NF-YA7, NF-YA8, NF-YA9, NF-YB10, NF-YB12, NF-YB13, NF-YB3, NF-YB5, NF-YB6, NF-YB8, NF-YC2, NFD2, NFD6, NFU5, NFXL1, NFXL2, NG1, NGA1, NGA2, NGA3,
NGA4, NHD1, NHD2, NHX1, NHX3, NHX6, NIA2, NIG, NIH, NIK1, NIK2, NIK3, NIMIN1, NIP1;2, NIP2, NIR1, NIT4, NLA, NLP1, NLP7, NMNAT, NOI, NOL, NOP10, NOXY2,
NOXY38, nPAP, NPGR1, NPH3, NPQ1, NPQ7, NPR3, NPX1, NPY3, NPY5, NQR, NRAMP1, NRPB2, NRPB6A, NRPB7, NRPB9B, NRPD2A, NRPE5, NRT1.1, NRT1.6, NRT1.9, NRT1:2, NRT2.6, NS1, NS2,
NSH3, NSP3, NTMC2T2.1, NTMC2T5.1, NTT, NTT1, NUB, NUC, NUDT12, NUDT7, NUDT8, NUDX1, NUDX19, NUP155, NYC1, OASA1, OBE2, OBP1, OBP2, OBP3, OBP4, OCP3, OEP16-1, OEP16-3, OFP1,
OFP16, OFP17, OFP3, OFP6, OFP9, OGG1, OLEO1, OLEO4, OPS, OPT4, OPT6, ORC1B, ORC3, ORG1, ORP1D, ORP2A, ORP3B, ORS1, ORTHL, OST1, OTP70, OTP82, OTP84, OVA4, OVA9,
OWL1, P1R1, P1R3, P40, P4H13, P5CS1, P5CS2, PAB1, PAB7, PAB8, PAC1, PAH1, PAKRP1, PAL2, PAN, PANC, PAO1, PAO2, PAO5, PAP1, PAP13, PAP15, PAP17, PAP2, PAP20,
PAP24, PAPP2C, PAPS2, PAPS3, PARVUS, PATL1, PATL2, PBB1, PBB2, PBD2, PBF1, PBL1, PBS1, PC-MYB1, PCFS4, PCR2, PCS2, PDC2, PDCB1, PDCB3, PDCB5, PDE149, pde191, PDE312, PDE331,
PDE345, PDF1, PDF1.4, PDF2, PDF2.1, PDIL1-3, PDIL1-5, PDIL2-3, PDIL5-3, PDK, PDK1, PDLP2, PDLP3, PDLP4, PDLP6, PDR2, PECT1, PELPK2, PEN3, PEPKR1, PEPR1, PEPR2, PER1, PERK12, PERK4,
PERK5, PERK6, PERK7, PETE1, PEX10, PEX11D, PEX11E, PEX13, PEX19-1, PEX22, PEX3, PEX3-1, PEX4, PEX6, PFA-DSP1, PFA-DSP2, PFA-DSP5, PFC1, PFD1, PFD5, PFK2, PFK3, PFK4, PG1, PG2,
PGA4, PGDH, PGI1, PGL1, PGLP2, PGR5, PGSIP4, PGSIP5, PGSIP7, PGY1, PHB, PHIP1, PHO1, PHO2, PHOT1, PHOT2, Phox1, PHT1;1, PHT1;2, PHT1;3, PHT1;4, PHT3;1, PHT4;1, PHT4;2, PHV,
PHYA, PHYC, PI, PI-4KBETA1, PI4K GAMMA 1, PI4K GAMMA 4, PIA1, PID, PIF3, PIF4, PIF7, PIFI, PIL1, PIL2, PIL6, PIMT1, PIN1, PIN7, PIP, PIP1;4, PIP1B, PIP1C, PIP2;5, PIP2;8, PIP2E,
PIP5K2, PIP5K4, PIP5K6, PIRL4, PIRL5, PIRL6, PIRL8, PIS1, PK1B, PKP-BETA1, PKp3, PKS2, PKT4, PLA2-ALPHA, PLA2-GAMMA, PLAT2, PLC2, PLDALPHA2, PLDGAMMA2, PLDP1, PLE, PLIM2b, PLL2, PLL4, PLL5,
PLMT, PLP9, PLPB, PLS, PLSP1, PLT1, PLT2, PME5, PME7, PMEAMT, PMEI2, PMP, PMR6, PMS1, PMSR3, PMSR4, PNG1, PnsB2, POB1, POK2, POLA2, POLA3, POLD4, POLH, POM1,
POP2, POR C, PORA, PP2-A14, PP2-B6, PP2A-3, PP2A-4, PP2C5, PP2C52, PP2C74, PP2CA, PP2CG1, PPa4, PPa6, PPD1, PPD5, PPD6, PPI1, PPI2, PPK1, PPL1, PPOX, PPR2, PPT1, PPX1,
PPX2, PR5K, PRA1.A2, PRA1.A3, PRA1.B3, PRA1.G2, PRAF1, PRD3, PRE1, PRE5, PRK4, PRMT1A, PROPEP1, PROPEP4, PROPEP6, PRPL11, PRPL35, PRR1, PRR2, PRR7, PRR9, PRS, PRT1, PRXQ, PRXR1,
PS1, PSAN, PSAT1, PSB28, PSB29, PSBP-1, PSBP-2, PSKR1, PSRP4, PSRP5, PSS1, PTAC14, PTAC17, PTB3, PTEN1, PTL, PTM, PTR3, PUB13, PUB29, PUB39, PUB4, PUB43, PUB54, PUB8,
PUB9, PUCHI, PUM10, PUM11, PUM12, PUM2, PUM23, PUM4, PUM5, PUM6, PUM7, PUM8, PUM9, PUMP1, PUP10, PUR ALPHA-1, PUX3, PVA12, PWD, PYD1, PYD4, PYL1, PYL5, PYL6, PYL7,
PYM, PYR1, QKY, QQT1, QRT2, QSOX2, QUL2, QWRF2, QWRF4, RA-5, RAB1C, RAB6A, RAB7B, RABA1b, RABA2b, RABA2D, RABA4B, RABA5a, RABA5d, RABA5E, RABE1c, RAC10, RAC6, RACK1B_AT, RACK1C_AT,
RAD23A, RAD23B, RAD23C, RAD23D, RAD5, RAD51B, RAE1, RALFL32, RALFL33, RALFL34, RALFL9, RAN-1, RAN3, RANGAP2, RAP, RAP2.7, RAPTOR1, RAPTOR2, RARE1, RAT5, RAX2, RBL10, RBL2, RBL5, RBL6,
RBL7, RBP-DR1, RBP1, RBP45B, RBP47A, RBP47B, RBR1, RBX1, RCAR1, RCAR3, RCK, RCN1, RD20, RDH2, RDR6, RECQ4B, REF6, REM1, REM22, REN1, REV, REV1, RFI2, RGD3, RGE1,
RGF3, RGF4, RGF8, RGL1, RGTA1, RGTA2, RGXT1, RH1, RH8, RHA1, RHA1B, RHA2A, RHM1, RHM3, RHON1, RHS17, RIBA2, RIC1, RIC3, RIC4, RIC7, RID2, RIE1, RIN1, RIN2,
RIN3, RIN4, RING, RING1A, RING1B, RIP2, RIP4, RK2, RKD2, RKD3, RKF3, RKL1, RKP, RLK, RLK4, RLK902, RLP1, RLP12, RLP2, RLP24, RLP26, RLP29, RLP3, RLP30, RLP31,
RLP35, RLP4, RLP51, RLP54, RLT2, RMA1, RMF, RMR1, ROC2, ROC3, ROP10, ROP2, ROPGAP3, ROPGEF1, ROPGEF11, ROPGEF12, ROPGEF5, ROS3, ROS4, ROXY1, ROXY2, RP2, RPA2, RPA32B, RPB5D,
RPF2, RPK1, RPK2, RPL, RPL15, RPL18, RPL18AA, RPL21C, RPL24, RPL3P, RPL4, RPL9, RPM1, RPN12a, RPN13, RPN1A, RPN5B, RPP13, RPP4, RPS10B, RPS17, RPS5A, RPS9, RPT2a, RPT5A,
RPT5B, RPT6A, RR1, RR12, RR14, RR19, RR3, RR5, RRP4, RS27A, RSH2, RST1, RSZ21, RSZ22a, RTFL15, RTFL2, RTFL21, RTFL3, RTFL4, RTL1, RTM2, RTM3, RUP2, RUS1, RUS3,
RVE2, RVE8, RWA1, RWA3, RWA4, RWP1, S6K2, SAB, SAD2, SAE2, SAG21, SAG29, SAMDC, SAMTL, SAP, SAP5, SAP7, SAR2, SAR3, SARD1, SARK, SAT32, SAUL1, SAUR9, SBE2.1,
SBE2.2, SBI1, SBP1, SBT1.3, SCA3, SCAMP3, SCAMP4, SCAR2, SCE1, SCL14, SCL28, SCL33, SCL8, SCN1, SCO2, SCO3, scpl22, scpl23, scpl25, SCPL34, scpl36, scpl40, scpl41, SCPL51, SCR,
SCRL3, SCRM2, SD2-5, SDG16, SDG2, SDG29, SDG37, SDH1-2, SDH2-3, SDH4, SDH5, SDH8, SDIR1, SDP1-LIKE, SDP6, SE, SEC8, SECE1, SEN1, SEP1, SEP2, SEP3, SEP4, SERAT2;2, SERAT3;2,
SERK1, SERK2, SESA3, SESA4, SETH2, SETH3, SETH6, SEU, SEX4, SFC, SFH12, SFH3, SFP2, SFR6, SGA2, SGP1, SGR5, SGR9, SGT, SGT1B, SHI, SHM1, SHM2, SHN1, SHN2,
SHN3, SHP2, SHR, SHV3, SHY2, SIC, SIG2, SIGC, SIK1, SIP1, SIP2;1, SIR, SK 11, SK13, SK2, SK21, SK3, SK32, SKB1, SKdZeta, SKL2, SKOR, sks17, sks5, SKS6,
SKU5, SLD1, SLP2, SLT1, SLY2, SMB, smB, SMC3, SMC5, SMO2-1, SMO2-2, SMP1, SMT2, SMZ, SNC1, SNL1, SNL2, SNL5, SNM1, SNRK2.2, SNRK2.7, SNRK2.9, SNZ, SOB5, SOBIR1,
SOFL1, SOFL2, SOG1, SOL1, SOM, SOS2, SOS5, SOX, SP1L3, SPA4, SPCH, SPDS1, SPDS2, SPH1, SPHK2, SPI, SPL, SPL1, SPL15, SPL2, SPL3, SPL8, SPL9, SPP1, SPP2,
SPPA, SPPL2, SPPL3, SPPL4, SPS3F, SPT, SPT1, SPX1, SPX4, SQN, SR1, SR34a, SR45, SRF1, SRF2, SRF6, SRF7, SRF8, SRFR1, SRG3, SRO1, SRO2, SRO3, SRPK4, SRS4,
SRS5, SRS7, SRT2, SS2, SS3, SSI2, SSL3, SSP4, SSP4b, SSP5, SSR16, STH, STK, STM, STN8, STO, STOMAGEN, STOP1, STP14, STP7, STR16, STR18, STS, STV1, STY1,
STY17, STY2, STY46, STY8, SUB, SUC7, SUFE2, SULTR2;1, SUMO1, SUMO2, SUMO5, SUN2, SUO, SUP, SUS2, SUS3, SUS6, SUT4, SUVH1, SUVH3, SUVH5, SUVR1, SVL1, SVL2, SVL5,
SVP, SVR1, SVR3, SWEET1, SWEET10, SWEET13, SWEET14, SWEET16, SWEET17, SWEET8, SWI1, SWN, SYD, SYN1, SYN2, SYN3, SYP112, SYP21, SYP23, SYP41, SYP81, SYTA, SZF1, TAA1, TAF11,
TAF15, TAF2, TAF5, TAF7, TAFII59, TAPX, TAS3, TBL13, TBL18, TBL19, TBL25, TBL28, TBL3, TBL32, TBL38, TBL39, TBL4, TBL41, TBL42, TBL5, TBL7, TBL9, TBP1, TBP2, TCP1,
TCP10, TCP14, TCP15, TCP24, TCP3, TCP8, TCTP, TCX2, TDF1, TDR1, TDX, TEL1, TEL2, TEM1, TERT, TET14, TET2, TET5, TET6, TFIIB, TFIIIA, TFL1, TGA10, TGA9, TGH,
TH8, THA1, THE1, THI1, THM1, THO1, THO5, Tic20-II, Tic20-IV, Tic62, TIFY8, TIL, TIL2, TIM, TIM13, TIM17-2, TIM23-2, TIM9, TINY2, TIP3;1, TIR1, TK1b, TLP10, TLP18.3, TLP2,
TLP7, TLP8, TMK1, TMKL1, TMO6, TMT2, TNO1, TOC1, TOC132, TOC159, TOC64-V, TOC75-III, TOC75-IV, Toc90, TOM1, TOM2B, TOM40, TOM7-2, TON1B, TOP1ALPHA, TOPII, TOPP3, TOPP6, TOPP9, TPC1,
TPD1, TPL, TPLATE, TPP, TPPB, TPR1, TPR14, TPR2, TPR3, TPS10, TPS8, TPX2, TRFL5, TRFL9, TRM11, TRM13, TRM14, TRM15, TRM17, TRM19, TRM20, TRM21, TRM22, TRM24, TRM26,
TRM27, TRM3, TRM34, TRM4, TRM5, TRM7, TRM8, TRM82, TRM9, TRN2, TROL, TRP1, TRS120, TRXF1, TRY, TRZ1, TRZ3, TSA1, TSC10B, TSL, TSM1, TSO2, TT1, TT16, TT2,
TTA1, TTL1, TTL2, TTL3, TTL4, TTN1, TUA6, TUB1, TUB5, TUB7, TUB8, Tudor1, Tudor2, TY1, U11/U12-31K, U1A, U2.2, U2A', U2AF35B, U3D, U49.1, U6-26, UBA 2, UBA2A, UBC16,
UBC17, UBC18, UBC19, UBC2, UBC20, UBC22, UBC25, UBC28, UBC3, UBC33, UBC34, UBC5, UBC6, UBC7, UBP11, UBP12, UBP14, UBP15, UBP17, UBP1A, UBP20, UBP24, UBP25, UBP26, UBP5,
UBP7, UBP8, UBQ1, UCC3, UCH1, UCH2, UCN, UCP5, UFO, UGD1, UGE3, UGLYAH, UGP3, UGT71B6, UGT71C3, UGT73B1, UGT74F1, UGT74F2, UGT76E1, UGT76E2, UGT78D1, UGT78D2, UGT84A3, UGT85A4, UKL3,
UKL5, ULI3, ULT1, ULT2, UMAMIT1, UMAMIT13, UMAMIT17, UMAMIT19, UMAMIT21, UMAMIT23, UMAMIT24, UMAMIT27, UMAMIT28, UMAMIT30, UMAMIT31, UMAMIT32, UMAMIT34, UMAMIT35, UMAMIT36, UMAMIT40, UMAMIT41, UMAMIT7, UND, UNE14, UNE6,
UNE7, UPL1, UPL2, UPL5, UPS1, URED, UREF, URO, USP, UTR2, UTR5, UTr7, UVI4-LIKE, UVR3, UXS4, VAB1, VAB2, VAB3, VAD1, VAG2, VAMP711, VAMP712, VAMP714, VAMP724, VAMP725,
VAMP726, VCS, VDD, VEL1, VEL3, VGDH2, VHA-A, VHA-A1, VHA-A3, VHA-E2, VIIIB, VIK, VIM5, VIN3, VLN1, VLN2, VLN3, VMA10, VOZ1, VOZ2, VPS25, VPS26B, VPS35A, VPS46.1, VPS60.2,
VPS9B, VSR6, VTC4, WAK2, WAK3, WAK5, WAKL10, WAKL7, WAVE2, WAVE5, WDL1, WEB1, WES1, WIN1, WIP3, WIP5, WLIM1, WLIM2a, WNK1, WNK10, WNK2, WNK3, WOX1, WOX10, WOX2,
WOX4, WRKY11, WRKY12, WRKY13, WRKY14, WRKY15, WRKY21, WRKY24, WRKY25, WRKY27, WRKY28, WRKY3, WRKY30, WRKY31, WRKY32, WRKY35, WRKY39, WRKY40, WRKY42, WRKY45, WRKY51, WRKY54, WRKY56, WRKY57, WRKY6,
WRKY61, WRKY62, WRKY65, WRKY7, WRKY70, WRKY74, WSD1, WSIP2, WUS, WVD2, XBAT33, XI-I, XIC, XID, XIE, XIF, XIJ, XIK, XIP1, XK-2, XLG3, XPO1A, XPO1B, XRI1, XTH19,
XTH28, XTH29, XTH30, XTH31, XTH32, XTH4, XTH8, XTH9, XXT5, XYL1, XYL4, XYP1, YAB2, YAB3, YAB5, YAK1, YAO, YDA, YLMG1-2, YLS2, YLS8, YSL1, YSL2, YSL5, YSL7,
YSL8, YUC2, YUC3, YUC4, YUC6, YUC8, ZAC, ZAP1, ZCF125, ZCF61, ZF3, ZFN1, ZFN3, ZFP11, ZFP2, ZFP3, ZFP4, ZFP6, ZFP7, ZFP8, ZFWD1, ZIF1, ZIGA4, ZIM, ZIP6,
ZPR1, ZPR3, ZPR4, ZWI

Family: BBRBPC
Product: basic pentacysteine1
GEO sample: GSM1925146
